Organism: Homo sapiens
Source: ChEA3 tissue library, liver
Content: genes co-expressed with the factor in samples of this tissue

Co-expressed genes (300):
IL12RB2, CRLF3, RHOH, CHST12, ZNF101, NLRC3, ZNF430, GPR174, ZNF492, IKZF3, DOCK2, ZNF99, LAT2, RCSD1, MCTP2, CLNK, KCNQ5, SIDT1, CTC-432M15.3, ZNF829, CD244, CYRIB, PIK3CG, IL16, TRAF3IP3,
SIGLEC17P, ST8SIA4, DENND2D, PYHIN1, CELF2, TOX, PTPN22, IKZF1, TRGV7, LY9, VAV3, ZNF595, ITPRIPL1, LCK, RP11-705C15.2, CD160, FASLG, KLRG1, SLAMF7, APOBEC3G, SAMD3, TRBC1, PIK3CD, HAUS3, RASGRP1,
SLFN12L, PTPRC, TRDC, INPP5D, ACAP1, STK4, PRKCH, CTD-2525I3.8, KLRB1, RAC2, IL23R, SASH3, PSTPIP1, LAX1, TRGC2, ZNF726, ZNF708, MATK, ARHGAP15, PTPN7, TRBJ1-5, CCL4, RP4-742C19.12, RP11-23J18.1, PDE7A,
PTPRCAP, TOMM20P2, KRT73, PTGDR, PTPN4, PARVG, FTH1P22, ALOX5AP, GIMAP7, MYBL1, KLRK1, IL2RB, COLQ, CD69, RPS6KA5, EOMES, ARHGAP9, TRGV9, IZUMO2, TRGC1, RP11-277P12.6, TAGAP, NOL4L, SEMA4D, GABPB1,
CCL3, CD3E, PRKCQ, STK17A, KLRF1, ZNF835, ZNF506, AOAH, TESPA1, TIGIT, RASSF5, ZNF85, SNX20, STK17B, ZNF439, ZNF43, LPXN, ZNF394, TRGV8, SYTL1, CEP135, SH2D1A, XCL1, AC073065.3, CD2,
SYK, ARHGEF6, NCR2, LRRC57, STK10, IL2RG, ZNF793, TRGV10, FCMR, RP11-307A17.2, PITPNC1, GIMAP2, CD96, MOB3A, CNTRL, MORN3, SH2D1B, WDSUB1, INPP4A, LCP1, TRBC2, LA16C-431H6.6, TMC8, CD247, POU5F1B,
ARIH2OS, RP11-548K12.5, XCL2, ITK, ZNF431, ZNF724, PPP1R16B, KLRD1, GZMA, SEPTIN1, ZNF382, RGS1, LCP2, PTGER2, ZNF556, ANXA2R, DOCK10, GIMAP6, ARHGEF3, ZNF157, IFNG, FGD3, RP11-402J7.2, TBC1D10C, IRF1,
RP11-1396O13.1, NDE1, JAKMIP1, TMIGD2, BCAS4, CYTIP, NCKAP1L, TKTL1, DUSP2, STARD9, ZNF98, GPR18, DOCK8, BTBD6P1, FLI1, VAV1, HCST, FCRL6, SMG1P5, H3-3B, RESF1, NANOG, DOK2, IL27RA, ATP8B4,
TBCC, HELB, PTGER4, PLAC8, NCR3, ARHGAP30, ARHGAP25, NCR1, IL12RB1, DRAXIN, GZMK, SSBP2, TMEM71, SRSF7, PVRIG, FOS, JAKMIP2, MYLIP, LYN, GVINP1, CD300A, CTD-2320J21.1, GUSBP5, YPEL1, SMAD2,
ZNF208, SLC35E3, C2orf81, HSH2D, CYP4F8, DEF6, S100PBP, GPR171, TOGARAM2, IFNL1, CST7, NKG7, GPR68, RASSF1, ORC4, RP11-586D19.1, TRDJ1, TRBJ1-2, IPCEF1, CD53, SLAMF6, RP11-182I10.2, KIR3DX1, RASAL3, NPFFR1,
SLC4A10, AC013264.1, PTPN6, ITGAL, NOS2P3, TRAJ49, TBC1D31, DDX5, PRMT8, ZNF347, TRBJ2-3, ZNF714, MTCO1P25, CTC-550B14.10, CXCR6, SLC24A4, TRDJ4, APOBEC3D, ZNF169, KMT2E, KAT6B, GIMAP1-GIMAP5, TRDJ2, IZUMO1, RP11-409K20.7,
DUSP1, CDK5R1, BCORP1, CDC42SE2, CENPC, STAT4, CCND3, ARHGAP45, ZNF716, ZNF766, AC017081.1, AC017081.3, RPL29P29, RP5-1000K24.2, CORO1A, MAP4K1, GIT2, ZNF737, BCL11A, FYN, CCDC171, MTF2, TRAF5, HOPX, ANKRD44

Transcription factor: ZNF257 (zinc finger protein 257)
